acrodermatitis
Danio rerio, Alliance of Genome Resources disease annotations

A dermatitis that selectively affects the hands and feet.

Identifier: DOID:2722
Synonyms: acrodermatitides; Acrodermatitis Papulosa Infantum; Acropapulo Vesicular Syndrome; acropapulo-vesicular syndromes; childhood papular acrodermatitides; Childhood Papular Acrodermatitis
Parent terms: is a dermatitis; is a Skin Abnormalities
Child terms with annotated genes: acrodermatitis enteropathica (1)
Evidence codes: IEA electronic annotation

Associated genes (4):
- ccl20a.3 (C-C motif chemokine ligand 20a, duplicate 3): marker via orthology, IEA based on CCL20 (Hsa)
- ccl20a.4 (C-C motif chemokine ligand 20a, duplicate 4): marker via orthology, IEA based on CCL20 (Hsa)
- ccl20l (C-C motif chemokine ligand 20-like): marker via orthology, IEA based on CCL20 (Hsa)
- ccl20b (C-C motif chemokine ligand 20b): marker via orthology, IEA based on CCL20 (Hsa)

Further genes annotated to more specific terms (1):
- slc39a4 (solute carrier family 39 member 4)
